Organism: Mus musculus
Source: Gene Ontology annotations
Aspect: biological process
Evidence codes: IEA electronic annotation; IMP mutant phenotype; ISO sequence orthology; ISS sequence or structural similarity

Genes annotated directly (8):
- Herc6 (hect domain and RLD 6): involved in, IMP PMID:38652662
- Kat2a (K(lysine) acetyltransferase 2A): involved in, ISS; ISO
- Map3k7 (mitogen-activated protein kinase kinase kinase 7): involved in, ISO
- Myo1f (myosin IF): involved in, ISS; ISO
- Pikfyve (phosphoinositide kinase, FYVE type zinc finger containing): involved in, IMP PMID:41639454; IEA; ISO
- Rnf39 (ring finger protein 39): involved in, ISO
- Sting1 (stimulator of interferon response cGAMP interactor 1): acts upstream of or within, ISO
- Tab1 (TGF-beta activated kinase 1/MAP3K7 binding protein 1): acts upstream of or within, ISO | involved in, IEA; ISO

Genes annotated directly: involved in, IEA; ISO (4):
Marchf5 Slc19a1 Btk Zdhhc9

Genes annotated directly: involved in, ISS; IEA; ISO (5):
Egfr, Mul1, Syk, Trim10, Trim69

GO term: positive regulation of cGAS/STING signaling pathway
Any process that activates or increases the frequency, rate or extent of of cGAS/STING signaling pathway.
Identifier: GO:0141111
Parent terms: is a regulation of cytoplasmic pattern recognition receptor signaling pathway; is a positive regulation of pattern recognition receptor signaling pathway; is a positive regulation of intracellular signal transduction
Regulates: positively regulates cGAS/STING signaling pathway
